Organism: Homo sapiens
Source: Harmonizome dataset DepMap CRISPR Gene Dependency
Set type: cell line
Association: gene-cell line associations by sensitivity of cell line to gene knockdown
Measurement: relative cell proliferation

Genes (480):
MAP3K8, MALT1, MYBL1, NIPAL3, GRAMD1A, BID, BPIFB4, IFITM1, CD22, RHOT2, AXL, TUBA3E, ATRN, CARD10, SPRED3, GJC1, MAP2K3, PXMP4, TLX1, TM9SF4, DYNC1LI1, IFI35, BCL10, ARHGAP33, ZNF362,
CAPNS1, SMAD6, F2R, PAK4, FFAR1, MGRN1, SMARCA2, NECAB3, UPK1A, PLEKHG2, CIZ1, CUTA, ANKDD1A, CHD2, PYGO2, ALKBH6, AOC2, DDX17, QNG1, ZXDA, PIWIL1, PPIP5K2, LRFN3, OR1A2, CAPNS2,
RALGDS, ARF3, N4BP2, IKBKB, GFRA4, NCKAP5L, LGI4, TNRC18, HPS1, NRBP2, SCX, BGLAP, MAP2K2, DMPK, GPATCH11, GAB2, ETV2, KIAA1191, ANKRD27, NUTM2G, MYO19, OR2J2, NSMF, IFNA1, RASL10A,
MB, PNMA6A, SLC9A5, TMEM121B, FIG4, SLC25A37, PAQR4, TSLIG3C, MYLK2, PRKAG1, PDS5B, MAPK14, SPAG9, CUEDC2, JOSD1, NAGS, CCM2L, SLC8B1, OR2J3, CYSRT1, CNBP, TRPC4, FNDC3B, SCN10A, ASB7,
CXCR1, ZNF609, PUS3, HOXC4, H2BC14, WDR88, HOXC5, SNX1, CHUK, MRPL30, ASB6, OR2F2, SLC30A1, PASD1, CNTNAP1, HNRNPAB, EHBP1L1, CDS1, TGIF1, ATP6V0E1, RNF25, RHEBL1, CNBD2, TNFRSF12A, SLC25A25,
MRPL1, PHRF1, TH, BICDL1, GTPBP10, TTC7A, PCLAF, SCRN2, FBXO42, ANKHD1, RAPGEF1, SARDH, PRKAR2A, LDLR, DGCR2, TNS3, WASL, PRODH, ANKRD28, PCIF1, NDUFAF5, MBD6, LHX4, SFT2D1, CEP250,
CYP2A13, GNB1, PAK2, RABEPK, LRRC46, TBC1D12, PARP10, KHDC4, TIGD7, KMT2B, PURA, PHLDB2, CDKL1, LURAP1, AGO4, KLHL26, PHACTR4, GNLY, RUNX2, OR10Q1, SEMA4C, BCL2L13, PRR3, C2CD4D, TXLNA,
PPP1R18, PPP1CC, HRAS, SLITRK2, SH3GLB2, GOLGA4, PRKD1, CIMIP2A, DALRD3, UNC45B, HPDL, DHH, ENTPD2, RAB3IL1, ZNF875, ENDOG, RIIAD1, KRTCAP2, MAG, MT1M, GOLPH3, FZD10, ZNF705B, HPCA, RFLNA,
CALR, MAPK1, MPP3, TJP1, BOD1L1, TSSK3, ALPK1, FASTKD1, NCOA6, ZEB1, SLC40A1, RPA4, PIPOX, DAXX, TERB2, MAPRE1, CCDC71, BBLN, CHST8, P2RX4, RP1, CLPP, MIB1, CNTNAP3, OAZ2,
ADORA1, AACS, C19orf38, TEKT2, ABCB10, CARMIL2, BSN, GLDC, TGM4, TEK, APLP1, LBHD1, BAD, FZR1, QPCTL, PPP4R3A, PKN3, NT5DC2, IKBKG, CDCA7L, BICDL2, TLCD1, WT1, SOCS3, CDK5RAP1,
AARSD1, GMFG, TACR3, ZNF696, ZNF792, TRMT2A, LRRC42, CHCHD7, PAQR6, RARRES1, AEBP2, TXN2, BSDC1, IDH3B, CCDC74A, BAG5, LARP7, FAAP20, RND2, OR1G1, CRTAC1, PMEPA1, TESMIN, OR13J1, TBX3,
RBM12, WNK3, PPIB, BPIFA3, BLOC1S3, OR4C11, JAM3, CCDC9, NBR1, ZNF226, LDB1, OR10V1, OR6B2, CERCAM, FAM229A, PRKCB, SEC62, CNNM4, TMEM132B, EPHB1, SPCS1, STRIP2, TRANK1, C3orf18, GGN,
CACNB3, BRK1, CEP89, OR5D16, SLC25A18, SPSB3, SLCO3A1, SUFU, TSPAN1, CCDC125, IRF5, EED, ABCB9, RCE1, FKBP1A, FBXO17, TMEM161A, LRRC73, LCN6, TACO1, MXD4, MTRFR, SIRT2, ZBTB39, MIEF1,
HDAC1, CLCN1, C15orf40, RAB11FIP4, MRPL13, DNAJB13, BHLHE22, LYPLA2, FXYD5, HOXB9, DAZAP1, PAXIP1, SCAND1, ELMO2, GLT1D1, CA11, MICALL1, COX18, HSPA6, DDN, PPP1R26, KRT73, NKX2-3, OR52N2, DOCK5,
CATSPERG, COA3, PCOLCE2, FBF1, GAS2L2, FXYD1, CES3, SHD, HNRNPR, CCDC80, MLLT6, PAGR1, CA8, KRTAP5-5, GPAT2, DVL1, CXCL1, PNPLA4, RBFA, OGFR, LMTK3, ITPKC, TM6SF2, LMBR1L, PZP,
MRPS33, PIGW, CAMTA2, FAHD2A, CRX, ECM1, IBA57, CLIP3, RPS6KA1, TM2D3, ZNF283, NTMT2, CPXCR1, KIFC1, OTOP2, P3H1, AMMECR1, C3, TIMMDC1, CDS2, STRIP1, DUOXA2, NFU1, BCAR1, MAST2,
FLII, NAA16, KDELR2, PXN, OR5AU1, SIRT4, SLC4A9, GCDH, VGLL4, SYCE2, NACAD, S100A12, RER1, PDE6C, GRSF1, TYRO3, NDUFAF6, SOX14, TRAM2, MTERF4, OR4K2, OR1D5, CYTIP, MTG1, PIN4,
BCL9, SHROOM3, PROM2, NOA1, UBE3C, SMG8, NRDC, NDUFA1, FLOT1, TCF7L1, COMT, CFAP97D1, ZAR1L, FAAH, NFATC4, KIF27, PDCL, NDUFC1, LCN15, CDIP1, USP19, CSNK1G1, FAM117B, OR2Y1, PACS1,
DOCK6, FASTKD5, ATRX, AKR1A1, MRPL48, SAMD4B, DCAF15, OIT3, YIPF3, CCDC62, TMOD2, RYR1, TMEM11, FOXA2, RTL5, ZNF225, CTNS, ANKRD1, MRM2, TMSB10, TOR1A, ZDHHC18, GSTA1, ANKRD52, RAB13,
ACYP2, GJB4, PDS5A, ADRM1, KLF1

Gene set: FLO1
Esophageal Adenocarcinoma cell line (Cancer Dependency Map)
Link: https://depmap.org/portal/cell_line/ACH-001500
